Organism: Mus musculus
Source: MSigDB 2026.2.Mm, GO biological process

Members (264):
Arhgef16, Git1, Madd, Myo9b, Stmn3, Kras, Dok7, Sh2b2, Kif14, Fbp1, Stard13, F2rl1, Dgki, Kctd10, Rasgef1a, Dennd4a, Adgrg1, Ssx2ip, Rasip1, Arhgef10, Flcn, Ccdc125, Arhgef18, Arhgdia, Stk19,
Arhgap45, Itgb1, Dennd1a, Arhgap17, Kbtbd6, Abl2, Cyth2, Arhgap25, Ccl19, 1700006A11Rik, Rasa2, Grin2b, Lama1, Dock6, Kank2, Map2k1, Arhgef15, Iqsec1, Lrp4, Abca1, Tagap, Cadm4, Ccr7, Eps8, Csf1,
Spry1, Iqsec3, Ntrk1, Wnk1, Mmd2, Arhgef2, Adra1b, Crk, Ralgapa1, Cdkl5, Slit2, Sgsm3, Heg1, Cgnl1, Mapre2, Ngfr, Arhgap18, Synpo2, Stard8, Arfgap1, Itpkb, Ogt, Ralbp1, Tns3, Sipa1l2,
Arhgap42, Wnt5a, Arhgap30, Tgm2, Scai, Mcf2l, Apoc3, Spry4, Ngf, Shoc2, Cdc42bpa, Dag1, Arhgef10l, Dennd4c, Met, Abl1, Arhgef5, Cyth3, Cyth4, Itga3, Amot, Rasa4, Bcl6, Ralgps1, Cdc42se1,
Col3a1, Pkp4, Psd, Ralgapb, Ppp2cb, Cyrib, Dock8, Stambp, Cul3, Agrn, Arfgef1, Auts2, Bnip2, Dnm2, Syde1, Nup62, Ephb2, Ralgps2, Dock10, Camk2d, Map4k4, Gmip, Cdc42se2, Fermt2, Chn1,
Frmd7, Dlc1, Arhgap19, Arhgap22, Sh3bp1, Icmt, Wnt4, Igf1, Tnfaip1, Dock11, Grin2a, Apoa1, Dock9, Arf6, Rasgrf1, Syngap1, Stmn1, Rabl3, Sos2, Kitl, Arhgap24, Eps8l2, Kank1, F2r, Notch1,
Sipa1, Psd2, Lpar1, Dab2ip, Cdon, Sipa1l1, Adcyap1r1, Picalm, Rabgef1, Musk, Rasal1, Sema4d, Nrg1, Adra1a, Itgav, Arfgef2, Rasa3, Eps8l1, Rasal3, Tax1bp3, Timp2, Pik3cg, Kbtbd7, Rit2, Gpr55,
Rgl2, Arhgap29, Robo1, Lpar2, Cbl, Iqsec2, Erbb2, Garnl3, F11r, Tnk1, Cdh2, Chordc1, Arfgef3, Mapkap1, Nf1, Dock2, Akap13, Cyth1, Rasgrp1, Ralgapa2, Arhgap44, Reln, Arhgef3, Rtn4, Src,
Dgkz, Psd3, Dock7, Arhgap35, Fnta, Spry2, Arap3, Rap1gap, Fxr1, Ripor2, Ophn1, Rtn4r, Pdgfrb, Kctd13, Gpr4, Fgf10, Rap1gap2, Abr, Eps8l3, Csnk1e, Arhgap12, Plxnb1, Epo, Pik3cb, Sipa1l3,
Gabarap, Cd2ap, Nrp1, Crkl, Net1, Cxcl13, Dennd3, Ripor1, Abra, Arhgap40, Sos1, Fbxo8, Notch2, Csnk1a1, Apoe, Arhgdib, Lztr1, Gbf1, Foxm1, Prag1, Hras, Flot1, Arhgap20, Trim67, Dynlt1b,
Tsc2, Arhgef28, Rapgef1, Myoc, Git2, Bcr, Dennd4b, Mfn2, Rdx, Tgfb2, Psd4, Synpo2l, Arhgap28, Arrb1

Gene list: GOBP_REGULATION_OF_SMALL_GTPASE_MEDIATED_SIGNAL_TRANSDUCTION
regulation of small GTPase mediated signal transduction
Exact source: GO:0051056
